Transcription factor: Gata3 (GATA binding protein 3) (part 2 of 4)
Species: Mus musculus
Database: UniBind robust binding sites
Method: ChIP-seq peaks with a well-placed motif match, within 1000 bases of a transcription start site; from most of the collection's experiments

Genes with a site, most supported first, continued:
Trbv16 Tas2r143 Pdia4 Gimap3 Snx10 Tax1bp1 Gm43966 Abcg2 Mad2l1 Particl Gm18402 Suclg1 Mir7232 Mir468 Gm7542 Gm44292 Gm44204 Gt(ROSA)26Sor Sec13 Gm5112 Gm19434 Emp1 Med21 Gm45509 Ceacam3
Gm4598 Exosc5 Akt2 Map3k10 Supt5 Zfp146 Gm5113 Pmis2 Gm44707 Gm44646 Vrk3 Zfp473 Ptov1 Rps11 9330162G02Rik Gm27252 Gm44758 Gm44738 Abhd2 ENSMUSG00000108387 Vps33b Iqgap1 Gm44704 Tmem126b Ankrd42
Gm37008 Map6 Gm26705 Pgm2l1 Gm34821 Rab6a Folr2 Anapc15 Lamtor1 Tomt Ilk Mrpl17 Ppfibp2 Dennd5a Ipo7 Gm55889 Calca Pik3c2a ENSMUSG00000108461 Ypel3 ENSMUSG00000055323 Doc2a Armc5 Zfp696 Eef1akmt2
Ptdss2 Mir7064 Gm16180 Saxo5 Fcer2a Gm45452 Smim19 Slc20a2 Ap3m2 ENSMUSG00000054822 Nsd3 Gm16793 Ccdc110 Sh3rf1 Zfp869 Il12rb1 Babam1 Hsh2d Tmem184c Dnajb1 Mri1 Gm45662 Gm45804 Herpud1 Gm15890
Arl2bp Tk2 Ciao2b Wwp2 Cmtr2 Cog2 Zfp1006 Mmp27 Zfp846 ENSMUSG00000097439 Kri1 Swsap1 Gm27240 Hmbs Pafah1b2 Zc3h12c Hykk Mpi Gm16130 Pkm ENSMUSG00000104953 Pdcd7 Oaz2 Aqp9 D430036J16Rik
Gm22836 Gm48830 Pccb Ip6k1 4930535L15Rik Gpx1 Lamb2 Ip6k2 Shisa5 Lrrfip2 ENSMUSG00000111564 ENSMUSG00000111816 Lars2 Lztfl1 Ccr5 Rbm3 Rbm3os Mid1ip1 Uxt A230072C01Rik Upf3b Cul4b Zfp185 Flna Atp6ap1
G6pdx Vbp1 Pls3 Mir223hg Gm14809 Pbdc1 Hdx Rpl36a ENSMUSG00000081187 Ubqln2 Gemin8 Tcea1 ENSMUSG00000079671 Cops5 Cspp1 Il17a Tmem14a Kcnq5 Spata31e2 Imp4 Vma22 Actr1b ENSMUSG00000092553 Slc9a4 Gm35801
AI597479 Gm26352 Gm17767 ENSMUSG00000100230 Als2 Abi2 ENSMUSG00000094655 Farsb ENSMUSG00000099364 Dock10 Gpr55 Gm15370 Gm15369 Mterf4 Gm28535 Ing5 Gm28404 Gm22159 Rnu4atac ENSMUSG00000107722 Steap3 Mgat5 ENSMUSG00000099760 Srgap2 Fam72a
Gm4258 Gm37124 Gm18553 Ier5 Acbd6 Soat1 Cacybp 4933417C20Rik Prdx6 Tnfsf4 Mettl13 ENSMUSG00000094394 Rxrg Alyref2 ENSMUSG00000094668 Slamf7 Igsf9 Ifi204 Mir350 Pycr2 Tgfb2 Gm29491 Gm37849 Flvcr1 Txlnb
Rps12 Gm23130 Trmt11 Nt5dc1 Cd164 Crybg1 Prdm1 Gm22503 Gm47017 ENSMUSG00000112327 Ppa1 Tysnd1 Gm32255 Cabcoco1 ENSMUSG00000055872 Mif Zfp280b Gm47992 Pdxk Tpgs1 Med16 ENSMUSG00000095023 Efna2 Dazap1 ENSMUSG00000089228
Oaz1 Gadd45b Eef2 Uqcc6 Nfyb Abtb3 Rtcb Bpifc 2310039L15Rik Gm8601 Gm34574 Pawr ENSMUSG00000112301 Saxo6 Il22 Kics2 ENSMUSG00000040195 Gm29585 Rab5b Itga7 ENSMUSG00000088519 Thoc5 Ap1b1 Nudcd3 A730071L15Rik
Sanbr Pnpt1 Adam19 Rack1 Gm25296 ENSMUSG00000092894 Vdac1 9530068E07Rik Il4 Il13 Atox1 Irgm2 Or2t44 Trim17 H2ac25 H2bc26 ENSMUSG00000106175 4930412M03Rik Map2k3 Map2k3os Gm45605 Akap10 Specc1 Cox10 ENSMUSG00000087497
Ndel1 Arhgef15 Slc25a35 Alox12b Bcl6b Mir7115 Pfn1 Pitpna Nf1 Rab11fip4os1 AA465934 ENSMUSG00000083664 Ddx52 Ppm1d ENSMUSG00000088184 ENSMUSG00000098943 ENSMUSG00000105025 Msi2 C030037D09Rik Utp18 Mbtd1 Lrrc59 Nfe2l1 Cacnb1 Fbxl20
Acly Atp6v0a1 Tmub2 Nmt1 Wnt3 Taco1 ENSMUSG00000085255 Axin2 Mif4gd Myo15b Wbp2 Mrpl38 Exoc7 Tmc6 Gm11766 Cd7 Rab10os Dnmt3a Wdcp Wdr35 ENSMUSG00000113093 Kidins220 Dus4l Cog5 Hbp1
Sypl1 Gm34047 Tspan13 Immp2l G2e3 Psma6 Arf6 ENSMUSG00000052673 Plekhg3 Mir5135 Garin2 Pals1 Pigh Gm5654 Med6 Numb Erg28 Snw1 Gtf2a1 Ston2 Zc3h14 Gm19951 Ppp4r3a D130020L05Rik ENSMUSG00000095174
Gm47672 ENSMUSG00000097847 Eif5 5033406O09Rik ENSMUSG00000103898 Ighv1-42 ENSMUSG00000095197 Ighv1-77 Zfp386 ENSMUSG00000099907 Akr1c13 Klf6 Gm46401 Pitrm1 Gtpbp4 Zscan26 Gm11292 H3c6 H1f2 ENSMUSG00000082558 Gm11340 Acot13 Tdp2 Gm25043 Ripk1
Serpinb6a Fars2 Lyrm4 Rreb1 Gcnt2 ENSMUSG00000114662 Cd83 ENSMUSG00000113458 Stmnd1 Nhlrc1 Cks2 Hnrnpa0 1700066J03Rik ENSMUSG00000076246 Zfp935 Cdk20 ENSMUSG00000113696 Gm31218 ENSMUSG00000110393 Uqcrb Ramacl Zfp459 Zfp87 Gm26965 Zfp738
ENSMUSG00000090004 Zfp72 ENSMUSG00000077337 ENSMUSG00000114554 9330111N05Rik Mir9-2 ENSMUSG00000102969 Gm47635 Cox7c Gm29540 Zcchc9 Zfyve16 Homer1 Aggf1 Hmgcr Gm48579 Gm35215 Mccc2 Naip2 Kdg4 3830408C21Rik ENSMUSG00000088991 Gm47040 Pxk Rpl15
Nkiras1 Gm21738 Cfap70 ENSMUSG00000114288 Itih4 ENSMUSG00000077797 Sh3bp5 ENSMUSG00000088487 Dph3 Oxnad1 ENSMUSG00000096383 Cgrrf1 ENSMUSG00000061510 Dlgap5 Ktn1 Naa30 Parp2 Rpph1 Hnrnpc Sall2 Trav6d-4 Trav4-3 Trdv2-1 Trdv4 Traj21
Traj5 Traj4 Traj3 Mir6541 Elp3 Bnip3l Ebf2 ENSMUSG00000114621 Chmp7 Slc39a14 Dok2 Snora31 Tnfsf11 Tdrd3 ENSMUSG00000088971 ENSMUSG00000114980 Ednrb Abcc4 ENSMUSG00000114999 Nup155 Spef2 Rida Pop1 Spag1 Gm34529
Atp6v1c1 Gsdmd Eppk1 Vps28 Mir6956 Gm24204 Pmm1 Srebf2 Klhdc7b ENSMUSG00000118456 ENSMUSG00000087965 ENSMUSG00000116058 Pfkm Troap Gm34284 Fmnl3 Myg1 D930007P13Rik Zfp174 Crebbp Nubp1 Fgd4 Top3b Smpd4 ENSMUSG00000097945
A930003A15Rik ENSMUSG00000099233 Gm49598 Atp13a4 Hes1 Heg1 Polq Naa50 Plcxd2 Cd96 ENSMUSG00000102101 Epha3 4930478L05Rik Mir155 Mrpl39 Chaf1b Vps26c ENSMUSG00000098733 Gm5165 Lnpep Mir125a Spaca6 Zfp943 Zfp942 Flywch1
Elob Kctd5 Ccnf Rnps1 Antkmt Rab40c Capn15 Dusp1 Atp6v0e Gm20468 Itpr3 Gm10505 Gm49886 Fgd2 Cmtr1 Ndufv3 Cyp4f39 Cyp4f17 Hsd17b8 Clic1 H2-Q2 Gm20442 Dhx16 H2-T3 Enpp4
Mea1 Klhdc3 Ubr2 AI661453 Cimip3 Nfya Oard1 Lonp1 Gtf2f1 ENSMUSG00000109739 Myl12a Gm49909 Lclat1 Rmdn2 Atl2 Gemin6 Mta3 Thada Bambi Gm50090 Mtpap Taf4b Gm50035 A830021F12Rik Trappc8
Ino80c Fhod3 ENSMUSG00000054745 Ammecr1l Hspa9 Matr3 Cystm1 ENSMUSG00000065145 Gm37118 ENSMUSG00000103081 Rnf14 Gm50398 Gm50396 Lars1 ENSMUSG00000117429 Hspe1-rs1 Marchf3 Hmgxb3 Txnl1 Wdr7 Nars1 Nedd4l Afg3l2 Elac1 Slc14a2
Hsbp1l1 Ptgr3 Cndp2 Timm21 Fbxo15 Unc93b1 ENSMUSG00000024869 Nudt8 4833408A19Rik Gstp3 Drap1 Tigd3 Vps51 Ccdc88b Stip1 Taf6l Mta2 Incenp ENSMUSG00000118100 Mir6993 Gm28935 ENSMUSG00000099757 Mrpl16 Gm50277 Gm52981
1110059E24Rik Abhd17b ENSMUSG00000117964 Papss2 Gm50239 Ifit1 Ifit1bl2 Gm32081 Pcgf5 Entpd1 Scd4 Cuedc2 Smndc1 ENSMUSG00000117768 Gm16299 Habp2 Grk5 Zfp950 Gm13221 ENSMUSG00000025783 ENSMUSG00000102196 Gm37730 Nebl Pdss1 ENSMUSG00000069136
Slc34a3 Fut7 Rabl6 Surf6 Tsc1 Slc27a4 Cstad Asb6 Fubp3 Gm37169 Dpm2 Mvb12b Hc Pdcl Rc3h2 ENSMUSG00000082931 Ppp6c Mir5129 Rnd3 Stam2 Prpf40a Cdca7 ENSMUSG00000052371 Nfe2l2 E030042O20Rik
Dnajc10 Dusp19 Selenoh Or4c35 Cstpp1 Snord67 Commd9 ENSMUSG00000083306 Elf5 Cat Fbxo3 4931422A03Rik Emc4 Itpka Rpap1 Mapkbp1 Snap23 AV039307 Ttbk2 Map1a Serf2 Ctdspl2 Coxfa4l3 Eid1 Secisbp2l
Blvra Gm29010 Ckap2l Gm14023 Snrpb Rassf2 Nxt1 Gm14125 Entpd6 Tpx2 Mapre1 Acss2 Rpn2 Mroh8 Mybl2 Cd40 Rnf114 Gm11011 Lsm14b Rtel1 Polr3k Fabp5 Gm18864 Fgf2 Spry1
Gm42922 ENSMUSG00000105359 6430590A07Rik D3Ertd751e Sclt1 Cog6 Gm38326 Gm38233 Gm18403 Rps27 Chtop Mrpl9 Oaz3 Gabpb2 Gm16740 Gm43436 Ca14 Anp32e H2ac21 Polr3gl Wars2 ENSMUSG00000083546 Bcl2l15 St7l Gm43070
Atxn7l2 Eeig2 Rnpc3 Dph5 A930005H10Rik Rtca Dbt Slc72a1 Frrs1 Gm4610 Usp53 ENSMUSG00000097911 ENSMUSG00000104710 Gm18330 4930519L02Rik Lmo4 ENSMUSG00000106515 5730460C07Rik Clvs1 Virma Tmem67 Rbm12b2 Pip4p2 Atp6v0d2 Ube2j1
4933421O10Rik Akirin2 Unc13b Tesk1 Sit1 Dcaf10 Nans Col15a1 Baat Ptbp3 ENSMUSG00000046145 Inip Rps6 Gm13273 Mir31 ENSMUSG00000084624 Gm24468 Leprot Insl5 Mier1 Nrdc ENSMUSG00000070834 Dph2 Kdm4a Ppcs
Zmpste24 Mrps15 Ptp4a2 ENSMUSG00000093793 Atp5if1 Gm12999 Eya3 Cnksr1 Pdik1l Pafah2 Runx3 ENSMUSG00000086884 Srrm1 ENSMUSG00000101493 Pla2g5 Micos10 Capzb Iffo2 Gm13031 Fhad1 Pramel12 Plod1 Rpl22 Aurkaip1 Gm16008
Dmtf1 Orc5 6030443J06Rik Rint1 Hycc1 Klhl7 Galnt11 ENSMUSG00000054116 Gm18343 Gm43386 Cenpa Tmem214 Cad ENSMUSG00000101678 Gtf3c2 Babam2 Pisd Maea Poln Haus3 Add1 Mir7036b Jakmip1 Wdr1 Nkx3-2
ENSMUSG00000084108 Snora26 Dancr Gm43416 Cracd ENSMUSG00000103529 Gm7709 Dck Art3 Cxcl13 5430416N02Rik ENSMUSG00000098711 ENSMUSG00000098793 Gm42690 Coq2 Abraxas1 Gm43514 Mir5619 ENSMUSG00000106438 Glmn Rpap2 Tmed5 Pigg Gm43081 Chfr
Ankle2 ENSMUSG00000104970 Gm42778 Pitpnb ENSMUSG00000099219 Gm27680 Gm13842 ENSMUSG00000095477 Naa25 Acad12 Tmem120b Bcl7a ENSMUSG00000087336 Gm42908 Kmt5a Snrnp35 Aacs Nipsnap2 Vkorc1l1 Rabgef1 Dtx2 Ift22 Trim56 Mrm2 Nudt1
ENSMUSG00000097287 Ccz1 ENSMUSG00000093856 Tecpr1 Gm43267 Atp5mf Gm15409 Coxfa4 Tes Gm15473 Gm42583 Wasl Gm26021 Gm43748 Fmc1 Gstk1 Zyx Rny1 Zfp783 Ccdc126 Gm24355 Gm15573 ENSMUSG00000087670 Lsm5 Smarcad1
Vmn1r34 Serbp1 Rmnd5a Ino80b Dctn1 Dguok Zfp638 Sec61a1 ENSMUSG00000097693 1810044D09Rik Sumf1 Gm16161 Zfand4 Gm44103 Gm44124 Bcl2l13 1700063H04Rik Apobec1 C1s1 C1rb Ing4 Gm44597 Mrpl51 Ncapd2 Parp11
ENSMUSG00000056771 Pzp2 Gm26160 Magohb Gm44247 Ddx47 BC049715 Art4 Strap Irag2 Itpr2 Leng1 Gm15929 Rps9 Tnnt1 Zfp524 Fiz1 Gm44973 Rps5 Lig1 Zswim9 Inafm1 Zc3h4 Psg16 Mir3100
Eml2 Mir330 Bcam Gm26600 Gm19345 ENSMUSG00000108567 Blvrb Pld3 2310022A10Rik Zfp607b Psmd8 Zfp27 Mir7668 Gm26920 Zfp566 Tbcb Polr2i Alkbh6 Cox6b1 1600014C10Rik Pop4 Gm28453 Zfp619 Etfb Etfbl
Zfp719 Zfp819 Med25 Bax ENSMUSG00000109632 Izumo1 Sphk2 Rpl18 ENSMUSG00000094229 Tsg101 Prmt3 Slc17a6 Fancf Tubgcp5 E030018B13Rik Selenos Gm45081 Lrrc28 Gm44645 Slco3a1 ENSMUSG00000087896 Gm44815 ENSMUSG00000089453 Fes Alpk3
Platr32 ENSMUSG00000109401 Btbd1 ENSMUSG00000109383 Emsy Slco2b1 Mrpl48 ENSMUSG00000073985 Gm45313 Gm45527 Trim34a Trim12c Gm45885 Snord14a Rps13 Gm44777 Thumpd1 Mosmo ENSMUSG00000097343 Ubfd1 Ears2 Arhgap17 Cdipt Cdiptos Orai3
Pycard Gm45205 Gm44673 Sct Kcnq1ot1 Slc67a1 LTO1 Bc1 Arhgef18 Tnfsf13b Gm44789 ENSMUSG00000084783 Coprs BB014433 ENSMUSG00000110530 Plpp5 Tti2 Snord13 Gm45469 Aadat Mfap3l ENSMUSG00000109930 Lzts1 Zfp963 Pbx4
Slc25a42 Isyna1 Rpl18a Ushbp1 Abhd8 F2rl3 Otud4 Tecr Pkn1 Farsa Gcdh Rpgrip1l Fto Mt3 4930513N10Rik Slc38a7 Gm45843 Pdp2 Elmo3 Nfatc3 Zfhx3 Exosc6 Cfdp1 Gabarapl2 ENSMUSG00000097812
Banp Gm27011 Zc3h18 Ccsap Ntpcr Alkbh8 Cep57 Fam76b Zfp317 Fbxl12 Ubl5 Pin1 Olfm2 Dock6 Zfp809 Rp9 Gm16164 St3gal4 Srpra Foxred1 Siae Spa17 Or8c14 4931429L15Rik Zw10
ENSMUSG00000105991 Ttc12 Dixdc1 Man2c1 Man2c1os Scamp2 Sema7a Parp6 Anp32a Skor1 2300009A05Rik Gm16759 ENSMUSG00000095738 Rfx7 Rsl24d1 Elovl5 ENSMUSG00000065037 Cdc50a 4930429F24Rik Gm28070 Ibtk ENSMUSG00000103715 Mir6386 ENSMUSG00000056418 Slc25a36
Gm29240 Tmem115 Rbm5 Uba7 Gm37401 Dhx30 Prss43 Fam240a Clasp2 Cmtm8 Gm45897 Exog 4930516B21Rik Scn11a Gorasp1 Ttc21a Eif1b D830035M03Rik Gm34425 Ulk4 ENSMUSG00000110863 Gm2774 Ccr2 Clcn5 Ppp1r3f
Praf2 Gm16481 Ndufb11 Rbm10 Snora69 ENSMUSG00000089177 Fam50a ENSMUSG00000081996 ENSMUSG00000088278 Eif2s3x Klhl15 Gm5400 Spin4 Gm14882 2810403D21Rik Prps1 Tsc22d3 Alg13 Rab9 Rrs1 Snord87 Snhg6 ENSMUSG00000088153 ENSMUSG00000088585 Eya1
Gm28095 Lmbrd1 Ptp4a1 Zfp451 ENSMUSG00000100280 Plekhb2 Lman2l Cnnm3 Ankrd39 Gm37506 Mrpl30 Mitd1 Aff3 Rpl31 Il18rap Gpr45 ENSMUSG00000041878 Tpp2 Slc39a10 Nab1 Mars2 Gm26813 Gm37977 Gm12748 Fn1
Apol7d Gm29358 Slc4a3 A530040E14Rik Sp100 Gm17017 ENSMUSG00000064414 Nmur1 Gm15371 Ugt1a1 Cops8 Gm28199 Ilkap Ndufa10 Dusp28 Hdlbp Zcchc2 Gm7160 ENSMUSG00000103348 Tmem163 Acmsd Mcm6 Dars1 Slc41a1 Rab29
Nucks1 Cdk18 Gm29629 Tmem183a ENSMUSG00000096712 ENSMUSG00000103594 Gm37655 Gm34816 Rgs2 Gm7266 Brinp3 Gm29514 Edem3 2810414N06Rik Smg7 Gm28791 Lamc2 Shcbp1l Dhx9 Gm29282 BC034090 Cenpl Dars2 Gm37638 Kifap3
Sele Nme7 Blzf1 Atp1b1 1700029M03Rik Mpzl1 Gm37982 Aldh9a1 Pbx1 Hsd17b7 3110045C21Rik Dusp12 Klhdc9 Ncstn Copa Pex19 Mndal Zbtb18 Coq8a Parp1 Acbd3 Tmem63a Fbxo28 Rpl21-ps1 Gm37800
Gm38358 ENSMUSG00000103114 Ints7 Dtl Mir3473c ENSMUSG00000094131 ENSMUSG00000100872 Mthfd1l Gm21781 Esr1 Syne1 Gm31904 Ltv1 Gm20655 Hebp2 ENSMUSG00000110938 ENSMUSG00000111006 E030030I06Rik ENSMUSG00000097012 Epb41l2 Ncoa7 Zup1 Rwdd1 Gm48045 Dse
Tspyl4 Rev3l Traf3ip2os1 Wasf1 Cdc40 Mical1 Foxo3 Ostm1 Gm47926 Atg5 Gm48065 Gm47392 Grik2 ENSMUSG00000112766 Nepn Nus1 Mcm9 Tbc1d32 Duxf3 Gm23058 Ddit4 Ddx21 Dnajc12 Jmjd1c Ado
Cdk1 Ggt1 ENSMUSG00000112789 Prmt2 Pcnt Krtap10-30 Pwp2 Trappc10 Mier2 Hcn2 Arid3a Gamt Timm13 Slc39a3 Thop1 Map2k2 ENSMUSG00000085779 Zfr2 Matk Cactin Hmg20b Hcfc2 Slc41a2 Aldh1l2 Nup37
Parpbp Dram1 Chpt1 Lta4h Ccdc38 Fgd6 Vezt Gm49628 Ndufa12 ENSMUSG00000088608 Gm24433 Eea1 Ppp1r12a Tph2 Yeats4 Gm48772 Slc35e3 4933411E08Rik Gns Lrig3 Ctdsp2 Mars1 Gm23819 ENSMUSG00000087163 Stat2
Coq10a Rps26 Tmem198b Ormdl2 Sarnp Or10p22 Or6c76 Or6c69b Sfi1 Gm12735 Sf3a1 Ccdc157 Castor1 Gm11959 Dbnl Vps54 Ehbp1 Gm12052 Commd1 ENSMUSG00000085665 Ppp4r3b ENSMUSG00000086725 Prorsd1 ENSMUSG00000085165 Rps27a
Clhc1 Spdl1 Pank3 ENSMUSG00000080749 Slu7 Timd2 ENSMUSG00000081791 ENSMUSG00000081934 Sqstm1 ENSMUSG00000093734 ENSMUSG00000086395 Rad50 4933405E24Rik Anxa6 Ccdc69 Gm2a 4933424L21Rik Larp1 Mrpl22 2810021J22Rik Gm12259 Iba57 Nlrp3 ENSMUSG00000087249 Top3a
Smcr8 Dhrs7b Tmem11 Grap Gm26964 Elac2 Gas7 ENSMUSG00000055134 Aurkb Vamp2 Per1 Aloxe3 Atp1b2 Mir467f Zbtb4 Nlgn2 Tmem256 Arrb2 Vmo1 Gp1ba Rpain Nup88 Gm22297 Dhx33 Nlrp1b
Txndc17 4933427D14Rik Gm57849 Slc13a5 Zzef1 Cyb5d2 P2rx1 Shpk Mir22 Prpf8 ENSMUSG00000085088 Ywhae Rflnb Slc6a4 Eral1 Pigs Ksr1 Gm11204 ENSMUSG00000081828 Slfn9 Slfn8 Taf15 Usp32 Chct1 Appbp2
Appbp2os Tubd1 Rps6kb1 Ska2 Prr11 ENSMUSG00000096205 Rnf43 Scpep1 Dgke Pctp Nme2 Rsad1 Kat7 Gm11520 ENSMUSG00000085578 4833417C18Rik Sp2 Kpnb1 Snora21 Rpl23 Med1 Nr1d1 Gm12348 Hspb9 Rab5c
Stat5a Stat3 Naglu Mlx ENSMUSG00000086347 Arl4d Hdac5 Mir8101 Slc25a39 Ccdc43 Eftud2 Dnaaf19 Fmnl1 Arhgap27os3 Kansl1 Strada Ddx42 Ftsj3 Psmc5 ENSMUSG00000081103 Cep112it Gna13 Amz2 ENSMUSG00000087259 Sstr2
Slc25a19 Grb2 Sphk1 Sphkos Dnah17 Engase Cbx2 Gaa Tepsin Ndufaf8 P4hb Alyref Anapc11 Pcyt2 Qtgal Adcy3 Itsn2 Gm3625 Atad2b 5033421B08Rik Gm48606 Pdia6 Cpsf3 ENSMUSG00000062352 Grhl1
Rnf144a Mir6538 Trappc12 Dld Gm24922 Etv1 Dock4 Zfp277 Gm46328 Gm6218 Mipol1 Prps1l3 Trappc6b Togaram1 Prpf39 Nin Timm9 2700049A03Rik 1700083H02Rik Dhrs7 Six1 Snapc1 Sgpp1 Zbtb25 4930426I24Rik
ENSMUSG00000112701 Sipa1l1 Dpf3 Gm29361 Eif2b2 Nek9 Ttll5 Lrrc74a Gstz1 Gpr65 Spata7 Ptpn21 Gm47109 Kcnk13 Gm10433 Calm1 Rps6ka5 Trip11 ENSMUSG00000093579 Ndufb1 Itpk1 Ifi27l2b ENSMUSG00000079359 Bcl11b Slc25a29
Mir134 Mir382 Mir485 Mirg Mir668 Ppp2r5c Gm19605 Rcor1 ENSMUSG00000114110 Zfyve21 Gm47474 Brf1 Tex22 Ighm Ighj1 Ighd4-1 ENSMUSG00000104422 ENSMUSG00000076695 Ighv1-24 ENSMUSG00000102952 ENSMUSG00000094546 Sp4 Net1 Idi1 Gm48574
Larp4b Mtr Ero1b Lyst B3galnt2 Mplkip Yae1d1 Gm48778 ENSMUSG00000105715 Zkscan3 H1f5 Mir1983 Abt1 Ripor2 Gmnn BC005537 Mylk4 Wrnip1 Nqo2 Gm47065 1700011B04Rik Nrn1 Gm47711 Eef1e1 ENSMUSG00000085759
Gm10790 Tbc1d7 Dtnbp1 Tpmt Kdm1b A930002C04Rik Iars1 Gm32834 Gm22806 Gm48623 Mxd3 Caml Qng1 Naa35 Gm48583 Ctla2b Gm5141 Aopep Gm47603 Zfp367 Gm47513 1810034E14Rik Ctsl Ptdss1 Zfp456
Gm28041 BC048507 Trip13 Brd9 Zfp825 Gm49763 Arsk Skic3 ENSMUSG00000089827 Hapln1 Tbca F2rl1 Sv2c Gm48138 Gm47052 ENSMUSG00000114282 Gm29502 Nln Sgtb ENSMUSG00000114326 Depdc1b ENSMUSG00000090358 Plk2 ENSMUSG00000114320 3110015C05Rik
Gm15288 Mier3 ENSMUSG00000086092 ENSMUSG00000114656 ENSMUSG00000114418 Gm29767 Gm48437 Thoc7 Il3ra Gm48860 Gm48321 Gm48157 Chchd1 ENSMUSG00000097577 Vcl Ap3m1 Adk Gm23502 Vdac2 4930572O13Rik Dennd6a Arhgef3 Selenok Gm18760 Prkcd
Glt8d1 Spcs1 Phf7 Hacl1 Btd Gm49387 Ccser2 ENSMUSG00000082475 Gm48910 Atg14 ENSMUSG00000115571 Ap5m1 Exoc5 Pip4p1 Gm49256 Gm26328 Gm4742 Trav1 Gm42988 Trav16 Traj39 ENSMUSG00000096030 Haus4 Homez Pabpn1
Thtpa Gm8894 Dhrs4 Carmil3 Emc9 Mcpt8 Gzmc Gzmb Cpap ENSMUSG00000098914 ENSMUSG00000115531 Ctsb Fdft1 Dpysl2 Bin3 Gm16409 Gm18683 Zc3h13 Gtf2f2 Gpalpp1 Nufip1 Akap11 Dgkh Elf1 Gm49061
Lmo7 ENSMUSG00000053821 Cln5 4930432J09Rik ENSMUSG00000088802 Dnajc3 Rap2a Slc15a1 Gpr183 Rimoc1 Gm2093 ENSMUSG00000115116 Gm20957 Lmbrd2 Skp2 Brix1 Rad1 Otulin ENSMUSG00000115012 Cct5 Atpsckmt Gm34093 Gm10384 Ncald Gm49311
Baalc Rspo2 Med30 Gm22299 Tmem71 Sla ENSMUSG00000095149 ENSMUSG00000099034 Zc3h3 Zfp707 Cpsf1 Myh9 Ncf4 Polr2f 1700088E04Rik Grap2 Slc25a17 Xrcc6 Desi1 Pheta2 n-R5s41 Ttll1 Nup50 Gtse1 Trmu
Gm49548 Chkb ENSMUSG00000079242 Gm44502 D030018L15Rik Tmem106c Gm49437 ENSMUSG00000116506 Tuba1b ENSMUSG00000116223 Tuba1a Gm49450 Tuba1c Prpf40b Atf1 Tmt1a Espl1 Gm49479 Pfdn5 Map3k12 ENSMUSG00000052414 Atf7 Glycam1 ENSMUSG00000087384 Snn
Zc3h7a Gm33155 Parn Cep20 Ube2v2 Prkdc Mcm4 Dnm1l Ppm1f Mir130b Mir301b Ranbp1 Tango2 Arvcf Gm20615 Eif2b5 Abcf3 Gm15760 Vps8 Tra2b Mir8095 Gm30505 AU015336 Ostn Gm6029
Xxylt1 ENSMUSG00000116946 Wdr53 Fbxo45 Rnf168 Tfrc Lrch3 Snx4 Umps Gm15829 Hacd2 ENSMUSG00000116840 Sec22a Sema5b Cstdc4 Csta2 ENSMUSG00000079595 Gm49652 Pla1a Gap43 ENSMUSG00000116605 Nectin3 Cd47 Filip1l Cldnd1
Or5k1b Gm15555 Nrip1 E330011O21Rik Atp5pf Bach1 ENSMUSG00000055972 Mis18a Cfap298 ENSMUSG00000116607 Paxbp1 4931406G06Rik Tmem50b Atp5po ENSMUSG00000087190 Smim11 Gm49722 Dop1b Ripk4 Prdm15 ENSMUSG00000023795 Gm49797 Synj2 Tulp4 Prkn
Pacrg Acat2 Gm6712 Riok2 Gm53028 Zfp53 9330136K24Rik Gm10509 Msrb1 Mapk8ip3 Haghl Ccdc78 Crebrf Cuta ENSMUSG00000117263 ENSMUSG00000087693 Kctd20 ENSMUSG00000117080 Trp53cor1 Rnf8 ENSMUSG00000098374 ENSMUSG00000117376 Dnah8 Ubash3a ENSMUSG00000013562
ENSMUSG00000116414 Pglyrp2 Gm50046 Myo1f Rab11b ENSMUSG00000090952 Angptl4 Kank3 Ndufa7 Rps28 Pfdn6 Wdr46 H2-K1 Neu1 Lsm2 ENSMUSG00000073415 Vars1 Ddah2 H2-Q4 ENSMUSG00000079505 Ddr1 Mdc1 Ppp1r18 ENSMUSG00000087443 ENSMUSG00000098716
H2-T13 Gm20447 ENSMUSG00000092457 ENSMUSG00000084750 Trim39 Cenpq Mmut Rcan2 Hsp90ab1 Gm25008 Mrpl2 Klc4 Pex39 Rpl7l1 Gm20517 Bysl Med20 Prickle4 Rftn1 ENSMUSG00000117009 Dazl Tbc1d5 Sh3gl1 Plin4 Uhrf1
Kdm4b Dennd1c ENSMUSG00000080455 Gm17133 Rab12 ENSMUSG00000097282 Tgif1 Gm9320 Spdya Lbh E330032C10Rik Dpy30 Slc30a6 Ttc27 ENSMUSG00000092979 Heatr5b Gpatch11 Hnrnpll Dhx57 Morn2 Cox7a2l Prepl Camkmt 0610012D04Rik ENSMUSG00000117414
Mettl4 2700099C18Rik Gm6225 Gm7400 Svil Zeb1 ENSMUSG00000103138 Arhgap12 Epc1 Mir1893 Gm28529 Gm18763 Colec12 Gata6 Rmc1 Npc1 Gm50063 Impact Zfp521 Zscan30 Reep5 Cdc25c ENSMUSG00000097755 Cd14 Hars1
Hars2 Zmat2 Gm8468 Srfbp1 Snx2 ENSMUSG00000118240 4933434P08Rik Rbm22 Ppargc1b ENSMUSG00000114210 Gm50228 Pmaip1 Rnmt Mims1 Mc5r Tcf4 Me2 ENSMUSG00000088689 Gm23119 Pias2 4930445N18Rik Tbc1d10c Gm50230 Rad9a Gm30082
Yif1a Mus81 Syvn1 Sac3d1 Gm25855 Gm24452 Gm25894 ENSMUSG00000108414 Nxf1 ENSMUSG00000086213 Vps13a ENSMUSG00000046388 Gcnt1 Dmrt2 2610016A17Rik Gm9895 Jak2 A930007I19Rik ENSMUSG00000118374 ENSMUSG00000114443 Mir3970 Rpp30 ENSMUSG00000087783 ENSMUSG00000114235 Ppp1r3c
Cyp26c1 Gm28991 Noc3l Hells Cyp2c50 Aldh18a1 Ccnj Gm46644 Scd2 Gm26644 ENSMUSG00000117848 Btrc ENSMUSG00000114673 Oga Gm50196 Gbf1 Fbxl15 Slc68a1 Sufu Calhm2 Add3 Gpam Ccdc186 Ablim1 4930449E18Rik
ENSMUSG00000110210 Cacul1 ENSMUSG00000092655 Nanos1 Eif3a Gm13175 Prpf18 Upf2 ENSMUSG00000082871 Gm17490 Vim Cacnb2 ENSMUSG00000086340 Acbd5 Psd4 Arrdc1 Nsmf ENSMUSG00000092845 Tprn Grin1 Bmyc Kcnt1 Camsap1 Qsox2 ENSMUSG00000087196
ENSMUSG00000089597 Tor1b BC005624 Usp20 Pomt1 ENSMUSG00000086216 Swi5 Ptges2 Garnl3 ENSMUSG00000085087 Rabepk Mir5128 Gm27197 ENSMUSG00000082508 Gm13511 Arhgap15 Gm13481 Acvr2a 1700057H21Rik Gm13522 Arl6ip6 Rprm Cytip Acvr1c Acvr1
Upp2 Tanc1 Wdsub1 Baz2b ENSMUSG00000086603 Gm13595 Ttc21b Lrp2 Mettl5 ENSMUSG00000085735 Dcaf17 Mettl8 Hat1 ENSMUSG00000087789 ENSMUSG00000084794 Rapgef4 Gpr155 Lnpk ENSMUSG00000087205 Gm14427 Fkbp7 Ccdc141 Gm14469 Itprid2 Or4c122
Or4b1d Or4b1b Ptprj Mtch2 Arhgap1 Zfp408 Pamr1 Apip Pdhx Hipk3 Cstf3 Prrg4 Elp4 Immp1l Arl14ep Nop10 Rpusd2 Oip5os1 Ubr1 Mapda Lcmt2 Wdr76 Mfap1a Frmd5 Bloc1s6
Cep152 Shc4 ENSMUSG00000089480 Gabpb1 ENSMUSG00000098024 Ncaph Gm14009 Zc3h6 Gm10762 Polr1b Gm25703 Atrn ENSMUSG00000085566 Mavs ENSMUSG00000082044 ENSMUSG00000083671 Gm39938 Gm14281 5330413P13Rik Lamr1-ps1 ENSMUSG00000084837 Kat14 Pet117 Dtd1 Cstdc2
Zfp120 Apmap Gm23598 Snph Slc52a3 Trib3 Defb36 Id1 Asxl1 2500004C02Rik Pxmp4 Zfp341 ENSMUSG00000097602 Chmp4b Raly Pigu Mir695 Gm14257 Mmp24 Mmp24os1 Ergic3 6430550D23Rik Epb41l1 Aar2 Gm14248
Actr5 Dhx35 Sys1 Acot8 Zswim3 Ctsa Neurl2 Elmo2 Cse1l Znfx1 Zfas1 Gm25878 ENSMUSG00000098430 ENSMUSG00000085914 Gm20431 Peds1 Ripor3 Gm14236 Gm14237 Atp9a Rab22a Ppp4r1l-ps Gnas Rps21 Mir3091
Cables2 Ogfr Gid8 Dido1 Ppdpf Lime1 Uckl1os Uckl1 Pkia ENSMUSG00000088004 ENSMUSG00000102834 Rbis Hps3 Gm31466 Gm29137 Nceh1 Tnfsf10 Sec62 ENSMUSG00000097786 Ndufb5 Mrpl47 Dcun1d1 Acad9 ENSMUSG00000106441 Jade1
ENSMUSG00000103843 Noct Setd7 Maml3 Gm30292 Gm20750 Nhlrc3 Proser1 Selenot P2ry12 Mfsd1 Mir15b Mir16-2 Kpna4 Gm37256 Golim4 Fstl5 Fnip2 4930589L23Rik Rxfp1 Gm26771 Gm42812 Gm23025 Cd1d1 Fcrl1
Smg5 Pmf1 Ash1l Zbtb7b Flad1 Pmvk Gm8969 Ltap1 Slc39a1 Npr1 Ilf2 Them4 Them5 ENSMUSG00000104695 Cgn Pi4kb Vps72 Setdb1 Golph3l Gm42671 Prpf3 Gm26594 Ciart BC028528 Gm15444
ENSMUSG00000106431 H4c14 Gm38227 Gm22581 Gm42783 Sike1 Csde1 Bcas2 Gm10964 Hipk1 Dclre1b Ap4b1 Gm43064 Gm43259 Rhoc Gm43848 ENSMUSG00000074344 2010016I18Rik Dram2 Cept1 Strip1 ENSMUSG00000078604 Gstm4 Ampd2 Psma5
ENSMUSG00000085102 Gm43435 Taf13 S1pr1 Gm9889 Sass6 Trmt13 Alg14 Cnn3 Gm42928 Gm42929 4930432M17Rik Abcd3 ENSMUSG00000057359 Mir760 ENSMUSG00000105057 ENSMUSG00000106437 Gm43697 Elovl6 Gm35986 Ube2d3 4930539J05Rik Ppp3ca Tspan5 Gm43802
Pkn2 Gm43646 Clca4b Mcoln3 Dnajb4 Gm42710 Cryz Tyw3 Srsf11 Lrrc40 Gm43362 Bpnt2 Ubxn2b Gm11801 Rps18-ps2 Trp53inp1 Rad54b Gm37355 Ggh Pnisr ENSMUSG00000046219 Gm11906 Gm11903 Bach2os Pm20d2
Rngtt Gm11934 Aco1 Ndufb6 Spink4 Ccl27a Clta ENSMUSG00000083685 ENSMUSG00000082242 Tex10 Smc2 Smc2os ENSMUSG00000085654 D630039A03Rik Ugcg Cdc26 Orm1 Tex53 Tnfsf15 Trim32 Tlr4 ENSMUSG00000088367 Megf9 ENSMUSG00000086293 Ttc39b
Focad Mir491 Mtap Jak1 Gm12793 Dynlt5 Gm44037 Pars2 Acot11 Ssbp3 Tceanc2 Glis1 Magoh Cc2d1b Gm12743 Gm12830 Tal1 Nasp Prdx1 Urod Btbd19 ENSMUSG00000096280 Rnf220 Hyi Med8
Szt2 Ppih Scmh1 Cap1 Ppie Pabpc4 Thrap3 Clspn Zmym4 ENSMUSG00000082220 Pef1 Sesn2 Dnajc8 Smpdl3b Tmem222 ENSMUSG00000086850 Nudc Pigv Aunip Mir700 Fuca1 Lypla2 Kdm1a Hspg2 Hp1bp3
Pla2g2c Ubxn10 Tmco4 Gm16287 Crocc 4930455G09Rik Vps13d Mad2l2 ENSMUSG00000086949 Clstn1 Gm23405 A430005L14Rik Ssu72 Tmem240 1500002C15Rik Vwa1 Ints11 Cptp ENSMUSG00000106588 Gm43825 Abcb4 Speer4e1 Gm18830 ENSMUSG00000118576 Abcb8
Cdk5 Agap3 ENSMUSG00000104190 Abcf2 ENSMUSG00000089475 1500035N22Rik Paxip1 Ube3c Selenoi ENSMUSG00000085099 Gm43808 Emilin1 Ppm1g Gpn1 ENSMUSG00000107142 Gm15614 Mxd4 Rgs12 Sh3tc1 Afap1 Gm42507 Slc2a9 Gm40293 Gm40292 Gm42983
